Set: GOCC_COMPLEX_OF_COLLAGEN_TRIMERS
Species: Homo sapiens
Database: MSigDB 2026.2.Hs, GO cellular component
Description: complex of collagen trimers
Exact source: GO:0098644

Members (36):
- COL10A1 (collagen type X alpha 1 chain)
- COL11A1 (collagen type XI alpha 1 chain)
- COL11A2 (collagen type XI alpha 2 chain)
- COL12A1 (collagen type XII alpha 1 chain)
- COL14A1 (collagen type XIV alpha 1 chain)
- COL16A1 (collagen type XVI alpha 1 chain)
- COL1A1 (collagen type I alpha 1 chain)
- COL1A2 (collagen type I alpha 2 chain)
- COL20A1 (collagen type XX alpha 1 chain)
- COL21A1 (collagen type XXI alpha 1 chain)
- COL22A1 (collagen type XXII alpha 1 chain)
- COL24A1 (collagen type XXIV alpha 1 chain)
- COL27A1 (collagen type XXVII alpha 1 chain)
- COL2A1 (collagen type II alpha 1 chain)
- COL3A1 (collagen type III alpha 1 chain)
- COL4A1 (collagen type IV alpha 1 chain)
- COL4A2 (collagen type IV alpha 2 chain)
- COL4A3 (collagen type IV alpha 3 chain)
- COL4A4 (collagen type IV alpha 4 chain)
- COL4A5 (collagen type IV alpha 5 chain)
- COL4A6 (collagen type IV alpha 6 chain)
- COL5A1 (collagen type V alpha 1 chain)
- COL5A2 (collagen type V alpha 2 chain)
- COL5A3 (collagen type V alpha 3 chain)
- COL6A1 (collagen type VI alpha 1 chain)
- COL6A2 (collagen type VI alpha 2 chain)
- COL6A3 (collagen type VI alpha 3 chain)
- COL6A5 (collagen type VI alpha 5 chain)
- COL6A6 (collagen type VI alpha 6 chain)
- COL7A1 (collagen type VII alpha 1 chain)
- COL8A1 (collagen type VIII alpha 1 chain)
- COL8A2 (collagen type VIII alpha 2 chain)
- COL9A1 (collagen type IX alpha 1 chain)
- COL9A2 (collagen type IX alpha 2 chain)
- COL9A3 (collagen type IX alpha 3 chain)
- LUM (lumican)
